Organism: Homo sapiens
Source: Harmonizome dataset GO Cellular Component Annotations 2015
Set type: cellular component

Genes (1169):
ABHD10, NGB, TNFRSF1A, SYBU, ISCU, SFXN3, MRPL1, GLS2, SLC25A6, NIPSNAP1, MAOA, HMGCL, HCFC1, HSPE1, ACYP2, ACOX3, RACK1, CASP8AP2, SYNJ2BP, MICU2, YRDC, SLC25A36, CPT1A, RBFA, NDUFS5,
BCO2, UQCRC2, HEATR1, TMTC1, ME3, CHCHD1, RGS2, NIPSNAP2, PTPMT1, DEPP1, BCL2L13, CYCS, COQ5, PYURF, AKT1, TUFM, GIMAP8, DBT, HSPA5, CDK1, CAPN10, MCU, FDPS, SLC25A20, SDHC,
CYP2E1, ALDH1L2, MTCP1, TSTD1, HDHD3, OPA1, TSFM, FDX1, MAPK12, SIRT1, SEPTIN4, TNRC18, PIF1, CYB5R2, SCO2, TPO, C6orf136, BCL2, LIPT1, DUSP26, TXN, SUCLG2, MT-CO2, GCSH, SLIRP,
PGS1, MTUS1, DNAJC27, MTHFD1L, FTMT, TIMMDC1, SPG7, MRPL37, MIPEP, NARS2, DAOA, SLC25A17, DDX28, GLUL, BBC3, ECHS1, RNASEH1, CKMT2, ATG13, PHB1, CMPK2, MRPL47, RARS1, ACADS, GADD45GIP1,
SPARC, HEBP2, NPTX1, PLA2G15, PAK5, P2RY12, MMADHC, PUS1, STARD3, RPL10A, CERT1, IMMT, GLRX2, LYRM1, CYP2D6, MAT2B, NME6, GLYCTK, DLAT, NDRG4, ECH1, MAPK9, PHB2, PRSS35, C5orf63,
EHHADH, LRRC10, FPGS, UQCRQ, PUF60, LONP1, NEU4, GPX4, CKB, SRP19, ATP5PB, COX14, HK1, MCCC1, ATP6V1E1, HDDC2, CLPX, AGXT2, RAB11A, ACADVL, GTPBP3, KANK2, NDUFAF2, ABCC12, ACSS3,
GABARAPL1, TIMM9, PRXL2A, TOMM6, ACOD1, BAD, NARS1, SLC30A6, RHBDD1, YWHAZ, TCHP, BRD8, AFG2A, TXNDC8, PRR5L, VDAC3, POR, GCAT, ISCA1, AASS, ACSL1, ABHD11, RUNX1T1, PI4K2A, GCK,
MRPS25, SCP2, MYL10, LACTB, FHIT, TATDN3, COX7C, ATP5PO, OAS1, IDH3G, HSPA9, TAP1, PDHA1, ACSM6, SLC25A27, DIAPH2, PSMB3, ATP5F1D, DGUOK, GDAP1, NOS1AP, ERAL1, TRAP1, ERN1, TIMM23,
MRPL18, CRY1, VDAC2, PTRH2, DTYMK, DHFR2, SLIT3, TIMM44, HTRA2, FUNDC2, RAB11B, PRDX5, SARS1, CHAT, SLC9A1, DHX30, PDK3, DDAH2, LARS2, CAVIN1, CERK, FKBP4, SLC25A25, COX15, EYA2,
DIABLO, BNIP3L, MGME1, MTCH1, TRIAP1, ZFHX3, NADK2, TEFM, AUH, AK3, NDUFAF4, PTGES2, HINT3, RIPOR2, NDUFAF8, G0S2, MTRFR, UCP1, MRPS9, PERP, CA5B, MRPL9, YWHAE, HLCS, RILP,
LDHD, SLC25A22, HTT, GRPEL2, MICU3, STX17, TUSC3, ME2, LIPT2, RPS6KB1, PARK7, GPX1, TMEM160, GSTP1, HK3, ETFB, STOM, MFN2, FAM162A, DCAKD, ATPAF2, RAB8B, IMMP1L, TANGO2, FASTKD2,
TPP1, IDH3A, UQCC2, PECR, GSDMC, TRIM31, ERCC6L2, NEFH, ADH5, NNT, CYP27B1, TRMT2B, COXFA4, SYNE2, COX10, ZNF202, DCAF5, KRT5, ASB9, DLD, ZMIZ2, TSPOAP1, ELK3, TMEM143, HSDL1,
RARS2, ARMS2, HSPB7, SACS, TCAIM, RRP15, REXO2, DARS2, METAP1D, VHL, LRP5, AFF4, MICU1, CRYAB, NDUFAF7, GOT2, MIEF1, TP53AIP1, ECI1, TOMM5, PRKCE, BOK, LRPPRC, XAF1, PCCB,
SLC22A4, ALDH9A1, RAB3D, BSG, TOP1MT, ATP5PF, FTH1, BRAF, PC, PRKN, SERHL2, BRI3BP, VASN, AGMAT, NDUFC1, COX6C, SIAH3, SLC16A1, NDUFB7, SNCB, AKAP8, SOX4, CHCHD2, EXOG, NDUFS3,
THEM4, ATP5MC1, OGDH, SLC35F6, MAPK8, GCDH, MRM2, ALDH18A1, NUDT13, CROT, MICOS10, NT5M, LIN28B, PRELID1, DNM1L, AMT, ABCE1, DNAJA3, SDHAF1, OGT, HRK, COX5B, CISD1, BFSP1, ATCAY,
HSH2D, ADCK5, TIMCC, MUL1, AGAP2, NFS1, L2HGDH, VAMP8, MTRF1L, ENOSF1, NAXD, GRN, EEFSEC, COX11, UQCRFS1, PTS, RFK, TRMT10C, PTRH1, FXN, NDUFB4, MMUT, ABAT, ABHD6, RIDA,
GBF1, DDIT4, FOXO1, ALDH7A1, COA4, FAM32A, SLC25A31, MAP2K2, MARS1, CMC1, ACOT2, DNAJC5, FOXRED1, VDAC1, HSP90AB1, YKT6, NDUFV2, ABCG1, OGG1, CYBA, PTPN11, SLC25A42, STXBP1, PXMP2, ARMC1,
PNKD, TYMS, ATP5F1B, PEX11B, BBOX1, PLGRKT, BCAT1, MAPK3, ACADSB, POLG, DDAH1, OPA3, ECI2, JTB, AGTPBP1, ACOT9, MTFR2, OTC, NOP14, GPD1, GLYAT, SLC25A24, DDX23, RTN4IP1, NUDT1,
MARK2, MCCC2, MUTYH, MRPL15, CHCHD3, SDS, UXS1, NAPG, RAB24, TSPO, NTHL1, AARS2, MYOM2, CYC1, CLIC1, MYH10, MRPS18B, MOAP1, RAB32, ECHDC2, FAM110B, AKAP1, GTPBP10, MCCD1, IQCN,
TRIT1, ALAS2, DACT2, ACAA2, MCL1, MTIF3, LIAS, CLPP, PTEN, PPP2R1A, YBEY, UQCRH, COQ9, SFXN1, CYP1B1, SLC8A3, PYCR1, ACSF3, HCCS, ARGLU1, SARDH, TP53, SLC25A4, TMLHE, NOL7,
HIVEP1, PDK1, PSEN1, FASTKD5, CTU2, MOBP, PMPCA, GNL3L, MGARP, COQ4, SOD1, NDUFS1, NDUFA3, RAI1, ELK1, PTCD2, MLYCD, PDHB, MRPS5, RMDN1, LACTB2, IARS2, GLRX, DNAJA1, PRDX3,
MRPS2, BCAT2, MRPS35, MPDU1, KLK6, TMEM65, ILF3, CTPS2, PARL, DNAJC4, SLC25A12, SHMT2, SUGCT, MAPK14, MRPS11, MTFR1, TIMM8A, PET117, PFDN2, DHX57, GLYATL2, COA6, QDPR, HDGFL2, DRG2,
HOGA1, RAP1GDS1, HSDL2, CTU1, VARS1, RPUSD4, PDF, BRINP3, STAP1, MRPL46, VPS25, ETFRF1, MRPL28, DHX29, SLC25A3, PACS2, RIPK1, GLUD2, NDUFV3, NDUFS4, COX6B1, UCP3, TMEM8B, XRCC3, GLS,
TDRKH, HSCB, AIFM1, OXA1L, ACSM2A, CDK7, ABCB7, SLC9A6, PTGR3, OXSM, HSPD1, FADS1, TMEM70, MDH2, CASP4, AIFM3, CYBB, SH3BP5, RNASEL, CCT7, CPT1B, ARMC10, PFDN4, DBI, RMDN2,
GCKR, CASQ1, NCBP1, MRM1, TCIRG1, ACAT1, HADH, BLID, DSP, SCO1, TOMM20, LETM1, COMTD1, ASPNAT, UBB, ACAD9, MTPAP, CYP11A1, NVL, ETHE1, ME1, FASN, ACBD3, NIF3L1, NUBPL,
ACOT8, PCBD2, AMACR, DUT, SNCA, PSAP, PLN, RAD51, ABCB8, STARD7, FECH, TMEM126A, SDHA, FH, CLN3, ECHDC3, IFI27, ABCB6, DHRS2, PTCD3, PRKCD, MGST1, MRPS15, LRRK2, C15orf62,
NDUFB5, MSRA, SUCLG1, ATP5MG, ACO2, HSP90AA1, HEBP1, SECISBP2, IDH2, PHYHIPL, SOD2, ATP5F1A, NT5C3A, SLC25A11, TMEM186, FIBP, SRC, ENDOG, D2HGDH, BID, FEZ1, TRAF6, LDHA, BCL2L10, CMC4,
PHYKPL, MRPL23, NAXE, MDH1, QRSL1, GPAT2, FASTKD1, AGPAT5, POLRMT, UROS, MACROD1, MECR, MRPL42, ECSIT, ABCD2, OSGEPL1, MIEF2, GRPEL1, PDK4, AZIN2, ROMO1, NOX4, ALKBH1, MRPS31, CCDC51,
OAS2, LIG1, RAB29, DNAJC30, AP2M1, ALDH5A1, MRPL22, TIMM13, NDFIP2, ATP5ME, SLC25A13, CTSB, ACSM2B, AURKAIP1, AS3MT, AFG1L, CLYBL, ACOX1, MRPL58, CYP11B2, PTCD1, ACAD10, ALDH6A1, BPHL, RTL10,
HADHA, BCKDHB, COA1, SUCLA2, DNAJC19, BAK1, SRI, GLYATL3, KYNU, ALAS1, THG1L, ATP7B, COQ6, AGR2, AKAP10, MIX23, FDXR, NDUFS8, EMC2, CHMP2B, CLU, LYRM2, NOA1, TRAF3, MRPL10,
MRPS26, POLDIP2, URI1, PPP2CA, COQ3, SPTLC2, MCAT, CPOX, COA5, MSRB3, ZDHHC8, MMACHC, ATP5PD, NFKB1, C1QBP, NDUFA11, DCPS, RAD51C, MALSU1, PISD, KCNJ8, TRAK2, SLC25A26, DGAT2, SIRT5,
COX17, IREB2, TIMM10, RUMY1, MSRB2, POLD3, ACSL5, GLOD4, ADHFE1, CMC2, PPM1E, LGALS12, CYB5R1, SDHAF2, PPARGC1B, PSTK, MPP7, SAMM50, COQ8A, MAIP1, MTARC2, PET100, BAG5, SIRT3, UACA,
MFN1, ESR2, PLPBP, NDUFA12, RMND1, COXFA4L3, DNLZ, GPRC5C, MPO, ACADM, NOS1, PPP3CA, CLPB, GFER, RSAD2, CASP8, KGD4, NT5C, MRPS34, USP30, BCKDK, PRDX4, OXNAD1, PPP1CC, PLA2G2A,
IFI6, TIMM50, BNIP1, MAP2K1, NUDT8, GLDC, DELE1, SERAC1, GTPBP8, IVD, CHCHD6, NUDT2, ATIC, STK11, IDH1, FITM2, PALLD, GLUD1, SLC27A2, MTRES1, NFU1, LYPLA1, NDUFB9, LIPF, MAPK10,
CAMK2A, FEN1, HAO2, DHTKD1, UQCRC1, ATAD3A, AGPS, COA3, NDUFB11, ANXA10, NDUFA1, MTERF4, ACLY, SLC25A30, FAHD1, MAPK1, MCUB, BNIP3, MIMS1, EMC8, HAP1, RPS6KA6, CYP11B1, CYP1A1, HEMK1,
NXNL1, GLYATL1, TOMM70, FASTKD3, C19orf12, ATP5IF1, OCIAD1, PPL, ACOT13, NDUFS2, FYN, ACACB, COX7A1, ATP5F1C, SDHD, ARSB, SSBP1, KMO, FIS1, KIF1B, FASTK, SND1, NAIF1, TXN2, PLA2G6,
CLIC4, ATAD1, TXNRD2, PRKACA, SPHKAP, AMBRA1, OAT, CISD3, SLC25A5, OXLD1, GATB, SLC25A14, MPC2, DAP3, ALKBH3, MT-CYB, PINX1, MRPS28, RAI14, HSD17B10, MAOB, NIT2, MTHFD1, TH, PPP2R2B,
ADCK1, ATPAF1, BCL2L1, GOLPH3, NBR1, HDHD5, TRMU, HAX1, SPRYD4, MRPS14, FLVCR1, SGK1, TRMT61B, ADCK2, NDUFA8, EARS2, FBXO7, PLIN5, MTARC1, CSKMT, PINK1, PRKCA, RAB1B, NUDT19, MRPL41,
ACACA, COA8, RSAD1, TOMM22, NELFE, ARG2, TSHZ3, SCCPDH, ERBB4, SPR, POLR1G, ACADL, ALDH1B1, NIT1, HOXB9, SIRT4, DHODH, SUPV3L1, TAFAZZIN, IDH3B, MPC1, RMDN3, CHCHD10, AIFM2, ACOT7,
AGK, P4HA1, COX8C, BDH1, HMGCS2, NME1, CHCHD4, BOLA1, NDUFB6, MAVS, ACSBG2, CS, NLRP5, RDH14, PON2, THNSL1, WWOX, TOMM40, NMNAT3, DEGS1, MTHFD2, QTRT1, P2RY1, PMAIP1, OXR1,
TNNC1, C14orf119, QTRT2, BCKDHA, DUS2, PPP1R15A, DPYSL2, DISC1, TRNT1, MTIF2, USP48, DGLUCY, TOMM7, HSPA2, RPS14, TUSC2, COX20, GATC, VWA8, MYCBP, MICOS13, PACRG, MTO1, ABL1, NME3,
ADAM12, RAB40AL, ACO1, MTHFD2L, PYCARD, CLN8, CRAT, FANCG, LRRK1, KIFBP, BECN1, YARS2, OXCT1, GMPPB, SHMT1, ALDH1L1, TRAK1, OLFM4, MTERF1, ETNPPL, MTRF1, RIPK3, HSPA4, CASP2, RPL35A,
SMCP, CA5A, DNM3, CYB5R3, DHRS4, UBA1, PGAM5, ISL1, CCDC90B, PDK2, LAP3, ISOC2, KYAT3, RANBP2, RHOT1, IDI1, GRSF1, PKM, ABCD1, ETFA, PNPT1, CPT2, AFG3L2, GNPAT, TGM2,
TAT, XPNPEP3, SDSL, MAP1LC3B, KRAS, ASAH2, TTC3, RCC1L, NOL3, CYP17A1, PICK1, GLRX5, MPV17, ALDOC, SHOX2, OGDHL, TTC19, SARM1, IDE, BDH2, MTERF3, TRIM39, ACSF2, ELAC2, DECR1,
ABCA9, NT5DC3, SARS2, PPTC7, ATP6V1A, NME4, MYO1C, SDHB, CAPRIN2, SMURF1, MRM3, BLOC1S2, BCLAF3, UQCC5, CRYM, NOL6, MRPL40, PCK2, METTL17, MRPS22, NDUFA13, COX4I1, HINT2, SLC35B3, MMP2,
TXNDC2, BCS1L, OXCT2, AKR7A2, NUDT6, LIG3, RAB35, PRORP, TBC1D15, CIDEA, PITRM1, GM2A, GSTZ1, MMP3, APOO, ADO, BAX, COMT, HADHB, CCDC136, HSD17B4, MRPS16, MRPL12, TFAM, TST,
TACO1, DHX32, PHYH, IFIT3, UNG, ACP6, CFAP91, APEX1, MRPS23, MTFMT, KCNJ11, FASTKD4, MED7, LDHB, ISCA2, CASP9, KARS1, DYNLL1, VARS2

Set: mitochondrion
A semiautonomous, self replicating organelle that occurs in varying numbers, shapes, and sizes in the cytoplasm of virtually all eukaryotic cells. It is notably the site of tissue respiration. (Gene Ontology, GO_0005739)
Link: http://amigo.geneontology.org/amigo/term/GO:0005739
